extracellular vesicular exosome
Homo sapiens, Harmonizome dataset COMPARTMENTS Text-mining Protein Localization Evidence Scores

A membrane-bounded vesicle that is released into the extracellular region by fusion of the limiting endosomal membrane of a multivesicular body with the plasma membrane. (Gene Ontology, GO_0070062)

Set type: cellular component
Association: protein-cellular component associations from automated text-mining of biomedical literature
Measurement: association by text-mining

Genes (333):
DIS3, EXOSC2, CD63, EXOSC4, CD9, CD81, EXOSC5, EXOSC8, SKIC2, DIS3L2, EXOSC3, MFGE8, TSG101, MIR21, ZC3HAV1, DIS3L, STEAP3, XRN1, ZCCHC7, SMPD3, KHSRP, PNPT1, CD4, AGO2, HSPA4,
HLA-B, EXOSC10, PARN, KLRK1, SKIC8, RAB27B, TENT4A, CD86, MIR17, EXOSC9, MIR210, SKIC3, MIR223, DDX19B, AQP2, CD80, RAB27A, FASLG, TFRC, TSPAN8, CD24, MIR192, RBM7, LRRC24, CHMP4C,
FLOT1, ICAM1, ADAM10, XRN2, LSM1, RHBDD1, CNOT10, PRNP, MICA, DCPS, TENT4B, NRDC, MIR221, C1D, TXNDC16, CD40, ULBP1, L1CAM, CDH17, MIR222, MIR22, GTPBP1, GPRC5B, TIMD4, MIR19A,
EFNA3, FOXP3, MTREX, MPHOSPH6, RNASEH2A, JAK3, ANXA2, PROM1, TMPRSS2, LOC102724852, MYOC, MIR100, PABPN1, DCP2, CD82, MYD88, DPP4, FLOT2, TNFRSF1A, GLIPR1L1, ZCCHC8, TSPAN3, TBC1D10A, MIR203A, HSPA8,
MIR146A, LGALS9, DDX60, DICER1, HEPACAM, VPS4B, UMOD, NDFIP1, SNRNP200, MIR214, CSDE1, SSU72, NPHS2, EDIL3, ZC3H18, MIR145, MUC13, IGSF8, CARHSP1, BAG6, LGALS3BP, ADAM17, HSPD1, EGFR, TNF,
TLR3, GZMB, PABPC1, LAMP2, ARRDC1, SETX, PCF11, MUC16, MICB, ZNF185, MIR130B, SDCBP, TLR7, PDCD6IP, CD40LG, ANXA5, ISG20L2, RAB5B, CD276, LGALS3, LGALS13, LAMP1, MIR197, AKT1, VASN,
TNIK, WNT5A, KLK3, TPBG, ELAVL1, P2RX7, AQP11, NLRP8, CAV1, PRKAB1, ZNF512, SLC12A1, CST3, ARMC10, TLR4, TUG1, HSP90AA1, OSTC, PTEN, UTP3, MIR26B, AICDA, TMX2, CD59, PRSS8,
TBX1, AHSG, MIR98, ERBB2, MME, CIITA, CSF2, ZC3H14, VPS4A, CDC50A, TLR2, ZFP36, PDXK, EPCAM, GABRA3, SNX25, HLA-DMA, LGI3, CD44, FADS3, TP53, NIP7, WNT3A, TSPO, GLIPR2,
URM1, VRK1, NAB2, TRMT61A, MYRIP, ADI1, CD69, FOLH1, STAT3, AQP6, QTRT1, HLA-G, HSPA9, GIP, LYPD3, TNRC6B, PODXL, HSP90B1, ZNF692, MIRLET7D, EXPH5, VTA1, CD19, HLA-DRB1, CARD17P,
CYP17A1, DDX42, CD5L, MUC1, SLBP, MORF4, SNX31, SUPT5H, CANX, NEDD4, DGKA, ATP13A2, GRHL3, CD37, RPP14, HLA-A, PPP1R15B, F3, NLRP3, MIR133B, VEGFA, UTP20, AKT3, CXCL12, DHX30,
TNFSF10, CD34, TLR8, PRF1, PKHD1, SF3B3, MIR27B, ITGAM, USB1, ITGA3, RBMXL1, ERVW-1, S100A9, MAPK4, AQP1, CNOT6, AREG, IFI16, AHRR, MIR183, DKK4, SGMS2, LSM7, RASA3, CXCL11,
IFNA17, CD83, IDE, STC2, GCOM1, PDCD4, ULBP3, AQP7, ERI1, MIR107, DHX36, APP, LILRB2, UACA, MIB2, CD247, DENND1A, DNAAF10, F8, NXF1, DLL4, GFM2, IK, SLC22A8, MMP1,
WNT11, IFIT3, RBMX, SESN1, TGFB1, UPF1, RAI1, SEMA4A, LCN2, ITSN2, DAB2IP, ANXA1, NRAS, SLC5A4, SNAPIN, TET3, DNAH8, TNNT1, RNASE1, DEK, ANGPTL7, HRAS, ERVFRD-1, EFNA4, LTV1,
ERAP1, CASP3, GOLPH3, RAP2A, NCAM1, BIRC5, HLA-C, BACE1
